GO term: doxorubicin metabolic process
Species: Bos taurus
Database: Gene Ontology annotations
Description: The chemical reactions and pathways involving doxorubicin, an anthracycline antibiotic, used in cancer chemotherapy.
Identifier: GO:0044598
Parent terms: is a glycoside metabolic process; is a polyketide metabolic process; is a primary alcohol metabolic process; is a ketone metabolic process; is a tertiary alcohol metabolic process
Aspect: biological process
Evidence codes: IBA biological aspect of ancestor; IEA electronic annotation

Genes annotated directly (2):
- CBR4 (carbonyl reductase 4): involved in, IEA
- AKR1A1 (aldo-keto reductase family 1 member A1): involved in, IEA

Genes annotated directly: involved in, IBA (4):
20ALPHA-HSD AKR1C4 LOC132342107 LOC506594
